Organism: Danio rerio
Source: Alliance of Genome Resources disease annotations
Evidence codes: IEA electronic annotation; TAS traceable author statement

Associated genes (4):
- col1a1a (collagen, type I, alpha 1a): implicated, TAS (dc124) PMID:30082390 | implicated via orthology, IEA based on COL1A1 (Hsa), Col1a1 (Mmu)
- col1a1b (collagen, type I, alpha 1b): implicated via orthology, IEA based on COL1A1 (Hsa), Col1a1 (Mmu)
- col1a2 (collagen, type I, alpha 2): implicated via orthology, IEA based on COL1A2 (Hsa), Col1a2 (Mmu)
- smpd3 (sphingomyelin phosphodiesterase 3): implicated via orthology, IEA based on Smpd3 (Mmu)

Disease: osteogenesis imperfecta type 3
An osteogenesis imperfecta that is characterized by progressive limb and spinal deformity and normal sclerae and has material basis in mutations in the COL1A1 gene on chromosome 17q21.33 or the COL1A2 gene on chromosome 7q21.3.
Identifier: DOID:0110339
Synonyms: OI3; OI, type III; osteogenesis imperfecta type III
Parent terms: is a autosomal dominant disease; is a osteogenesis imperfecta
